phosphomannomutase activity
Candida tropicalis MYA-3404, Gene Ontology annotations

Catalysis of the reaction: alpha-D-mannose 1-phosphate = D-mannose 6-phosphate.

Identifier: GO:0004615
Parent terms: is a intramolecular phosphotransferase activity
Aspect: molecular function
Evidence codes: IEA electronic annotation

Genes annotated directly (1):
- PMM1 (phosphomannomutase): enables, IEA
